Organism: Homo sapiens
Source: GenCC gene-disease validity submissions

Genes (1):
- NEXN (nexilin F-actin binding protein): limited (autosomal dominant, Labcorp Genetics (formerly Invitae)) PMID:20970104 PMID:28640247

Disease: hypertrophic cardiomyopathy 20
Identifier: MONDO:0013477
